Gene list: ChIP_POU5F1_18347094
Species: Homo sapiens
Database: Harmonizome dataset ESCAPE Omics Signatures of Genes and Proteins for Stem Cells
Study: PMID:18347094
Set type: PubMedID
Association: gene-PubMedID associations by PubMedID of publication reporting gene signature
Measurement: association by data aggregation

Genes (2006):
AAAS, AARS2, ABCC4, ABCD4, ABCG2, ABHD11, ABL1, ABL2, ACAP1, ACBD4, ACCS, ACKR3, ACKR4, ACOT1, ACOT7, ACOT9, ACOX1, ACP6, ACSBG1, ACSL3, ACSL6, ACSS1, ACTC1, ACTN1, ACTR3B,
ACTRT2, ACTRT3, ADAM19, ADAM23, ADAMTS6, ADAP1, ADAT2, ADCY5, ADD1, ADD2, ADGRB2, ADGRV1, ADI1, ADIPOR2, ADNP, ADRB3, AEBP1, AEBP2, AGBL5, AGER, AGO1, AGO2, AGPAT5, AGTPBP1, AGTRAP,
AHCY, AIRE, AKAP1, AKAP12, AKAP19, AKT1, AKTIP, ALDH3A2, ALDH9A1, ALG13, ALG8, ALLC, ALOXE3, ALPL, AMBRA1, AMDHD2, AMER1, AMER3, AMFR, ANK2, ANK3, ANKLE2, ANKRD40, ANKRD46, ANKRD52,
ANKRD6, ANO4, ANO6, ANP32A, ANXA6, AOC2, AOC3, AP4B1, APOA2, APOBEC1, ARF6, ARHGAP17, ARHGAP21, ARHGAP28, ARHGAP5, ARHGEF10, ARHGEF19, ARID1A, ARID5B, ARK2N, ARMC10, ARMC12, ARMCX1, ARNT, ARSA,
ASB4, ASB9, ASCL2, ASF1A, ASIC4, ASIC5, ASNS, ASTN1, ASXL1, ATCAY, ATF3, ATF7IP, ATG10, ATG101, ATOSB, ATP10D, ATP1B2, ATP2A3, ATP6V0A4, ATP6V1D, ATP6V1F, ATP8A1, ATPAF2, ATRN, ATXN2,
ATXN7L1, ATXN7L2, ATXN7L3, AURKB, AXIN2, B3GNT4, B3GNT7, BACH1, BAIAP2L2, BARD1, BCAR3, BCAT1, BCL11A, BCL11B, BCL2, BCL2L11, BCL6, BDNF, BDP1, BEND5, BHLHA15, BLCAP, BMAL1, BMI1, BMP4,
BMPR1B, BMPR2, BNIP1, BOLA3, BOLL, BPHL, BPIFC, BRCA1, BRINP2, BRINP3, BRWD1, BTF3L4, BTN2A2, BUB1, C17orf67, C1GALT1, C1orf50, C1QA, C1QTNF9, C22orf15, C3orf70, C6orf118, C9orf152, CACNA1D, CACNA2D1,
CACNB4, CADM2, CADM3, CADPS2, CALCA, CALM1, CAMK1D, CAMK2B, CAMK2G, CAMK2N1, CAMKMT, CAMKV, CANX, CAPZA2, CAPZB, CARD10, CARD19, CASC3, CASP3, CASP7, CASQ1, CASQ2, CAST, CASTOR3P, CASZ1,
CBLL1, CBR3, CBX1, CBX7, CBX8, CBY1, CC2D1B, CCDC117, CCDC127, CCDC158, CCDC160, CCDC187, CCDC28B, CCDC47, CCDC88C, CCHCR1, CCN1, CCN2, CCN4, CCNA2, CCNC, CCNI, CCP110, CD109, CD164,
CD180, CD200R1, CD24, CD38, CDC123, CDC14B, CDC42EP3, CDC42SE1, CDCA2, CDCA4, CDCA5, CDCA7, CDH1, CDH6, CDH7, CDK12, CDK19, CDK3, CDK5R1, CDK5R2, CDKL3, CDKN2A, CDSN, CDX1, CDX2,
CDX4, CDYL, CENPL, CEP112, CEP120, CEP135, CEP295, CEP41, CEP95, CERT1, CFAP95, CFH, CFP, CGA, CGGBP1, CHAF1A, CHCHD1, CHCHD10, CHD2, CHD7, CHMP5, CHN2, CHPF, CHRNA4, CHRNA5,
CHST10, CIDEA, CIPC, CISD3, CITED2, CITED4, CKMT2, CLASP1, CLDN14, CLDN3, CLDN4, CLDN7, CLEC12A, CLIP3, CLPSL2, CLTC, CLUH, CMKLR2, CNGA1, CNGA3, CNN2, CNN3, CNNM3, CNOT10, CNOT11,
CNOT12, CNOT2, CNOT9, CNR1, CNST, CNTN2, COA7, COL25A1, COL4A5, COL4A6, COL8A2, COMMD3, COPS3, COQ10A, COQ2, COQ3, COQ5, COX10, COX11, COXFA4L2, CPED1, CPNE5, CPSF4L, CREB3, CRIP2,
CRIPTO, CRISPLD1, CRLS1, CRMP1, CROCC, CRTAP, CRTC2, CRYBA2, CRYZL1, CSNK1E, CSPP1, CSRNP1, CSRNP3, CST3, CSTF3, CTDSP2, CTNNA2, CTTNBP2, CUL2, CUX1, CXCL14, CXCR4, CXXC1, CXXC4, CXXC5,
CYB5R1, CYP4F3, CYSLTR1, DAB1, DAB2IP, DACT1, DAG1, DALRD3, DARS2, DBF4, DCLRE1B, DCLRE1C, DCTN2, DCUN1D3, DDAH1, DDB2, DDC, DDIT4, DDIT4L, DDX39B, DDX42, DDX5, DEDD, DEFB1, DENND11,
DENND2C, DEPTOR, DET1, DFFB, DGKB, DGKE, DGKG, DGKQ, DGKZ, DHFR, DHRS3, DHX32, DHX35, DHX40, DHX8, DIAPH1, DIDO1, DIS3, DKK1, DLG1, DLGAP1, DLGAP3, DLK2, DLL1, DLL4,
DLST, DLX6, DMC1, DMTN, DMXL1, DNAH8, DNAI1, DNAJB5, DNAJC14, DNAJC3, DNAJC6, DNMT3A, DNMT3B, DNMT3L, DOCK5, DORIP1, DPF3, DPP6, DPPA2, DPPA3, DPPA4, DPPA5, DPYD, DPYS, DPYSL2,
DPYSL5, DRC8, DST, DUOX1, DUOXA1, DUSP1, DUSP10, DUSP12, DUSP14, DUSP3, DUSP6, DVL2, DYNC1I2, DYNC1LI1, DYNC2I1, DYNLT5, DYRK3, DYSF, DZIP1, E2F2, E2F3, EBF1, EBF3, EBI3, ECEL1,
ECHDC2, ECI2, EDIL3, EDN2, EEF1B2, EEF2K, EEIG1, EFNA5, EGLN3, EGR2, EHF, EIF2B4, EIF2S1, EIF4A2, EIF5A, ELAVL2, ELAVL4, ELL, ELL2, ELMO1, ELOC, ELOVL6, EMB, EN2, ENAH,
ENC1, ENO1, ENO3, ENO4, ENPP2, ENPP3, ENTPD1, EOMES, EP400, EPB41, EPB41L1, EPB41L3, EPC1, EPC2, EPHA1, EPHA2, EPHA3, EPHA4, EPHA7, EPHB4, EPHX2, EPN2, ERAS, ERBB4, ESRP1,
ETV1, ETV4, ETV5, EVC2, EVX1, EWSR1, EXO1, EXT1, EYA1, EZH2, FAAP20, FABP1, FABP3, FAH, FAM107B, FAM110D, FAM131A, FAM162A, FAM181B, FAM185A, FAM219A, FAM229A, FAM3C, FAM53A, FAM91A1,
FARS2, FASN, FAT3, FBLIM1, FBLN5, FBXL13, FBXO15, FBXO40, FBXO7, FEM1B, FEV, FEZF2, FGD1, FGD4, FGD5, FGF12, FGF9, FGFBP1, FGFR2, FGGY, FHIP2A, FHIT, FHL1, FIGNL1, FIRRM,
FJX1, FLCN, FLNB, FLOT1, FLRT3, FLT1, FLVCR1, FMN1, FMNL2, FN1, FNDC3A, FNDC8, FOLH1, FOS, FOXA1, FOXD2, FOXD3, FOXD4, FOXE3, FOXH1, FOXO3, FOXP1, FOXRED2, FRAT2, FRMD4A,
FRMD6, FRS2, FRYL, FSCN1, FST, FSTL1, FTL, FTSJ3, FUBP3, FUNDC1, FUT9, FZD1, FZD10, FZD2, FZD7, FZD8, G2E3, G6PC2, GABARAP, GABPB1, GABPB2, GABRA1, GABRG1, GABRP, GAD2,
GADD45G, GALNT1, GALNT16, GALR2, GAS1, GAS7, GBF1, GBP1, GBP5, GBX2, GCLM, GCNT2, GDF3, GDI2, GDPD1, GEMIN7, GEN1, GID4, GID8, GIGYF2, GIMAP1, GIMAP4, GIMAP5, GIP, GJA1,
GJB2, GJB3, GJB5, GJC1, GKAP1, GLI1, GLRA2, GLRX2, GLUD1, GLUL, GMNC, GNA13, GNA14, GNAT1, GNG13, GNGT2, GNPNAT1, GOLPH3, GPA33, GPBP1L1, GPC4, GPC6, GPD2, GPR142, GPR19,
GPRC5B, GPX4, GRAMD1A, GRAMD1B, GRAMD2B, GRAP2, GRIA3, GRIA4, GRID2, GRIK3, GRIK4, GRIP1, GRM4, GRM8, GRSF1, GSC, GSE1, GSTA4, GSX1, GSX2, GTF2B, GTF3A, GTF3C3, GTPBP1, GTPBP10,
GUCA2A, GZF1, H1-1, H1-3, H1-5, H2AC11, H2AX, H2BC15, H2BC17, H2BC3, H2BC6, H2BC7, H3C1, H3C11, H4C1, H4C11, H4C12, H4C4, H4C6, HACE1, HACL2, HADH, HAL, HAP1, HAS3,
HASPIN, HBP1, HBS1L, HCK, HDAC1, HDAC2, HDAC4, HDAC7, HDAC9, HDLBP, HECA, HECTD3, HEG1, HELZ, HES3, HES6, HES7, HEXB, HEXIM1, HHIP, HIC2, HINT3, HIVEP1, HIVEP2, HIVEP3,
HK2, HK3, HLF, HMCES, HMGA2, HMGB3, HMGCR, HMGN2, HMGN5, HMX2, HMX3, HNRNPD, HNRNPDL, HNRNPH1, HNRNPU, HOPX, HORMAD2, HOXA10, HOXA3, HOXA5, HOXA6, HOXA7, HOXA9, HOXB1, HOXB13,
HOXB4, HOXB5, HOXB6, HOXC12, HOXC5, HOXD11, HOXD12, HOXD13, HOXD3, HPCAL4, HRH3, HROB, HS3ST3B1, HS6ST1, HS6ST2, HSD17B11, HSD17B7, HSP90AA1, HSP90AB1, HSPA1B, HTR1B, HTT, HVCN1, HYDIN, IBTK,
ICE2, ICMT, ID1, ID2, ID3, IDUA, IER3, IER5L, IFFO2, IFITM1, IFITM2, IFITM3, IFNA4, IFRD1, IFT25, IFT56, IFT80, IGF1, IGF2BP1, IGF2BP3, IGFBP2, IGSF21, IKZF2, IKZF3, IL10,
IL17D, IL17RD, IL20RA, IL23A, IL6ST, IMPA2, INAVA, INO80, INPP5K, INPPL1, INSM1, INTS6, INVS, IP6K1, IQCC, IQCK, IREB2, IRF2BPL, IRGM, IRS1, IRS4, IRX2, ITGA1, ITGA3, ITGB1,
ITGB3, ITGB3BP, ITGB6, ITGB8, ITPK1, ITPKA, ITSN1, IVD, JADE2, JAG1, JAKMIP1, JAM2, JAM3, JARID2, JKAMP, JOSD1, JUN, JUND, KANK4, KAT2B, KAT7, KCMF1, KCNAB3, KCND3, KCNH1,
KCNMB2, KCNN2, KCNS3, KCNT2, KCTD18, KCTD2, KCTD3, KCTD4, KCTD6, KCTD9, KDM2A, KDM2B, KDM3A, KDM3B, KDM4B, KDM4C, KDM5C, KDM6B, KHDRBS1, KIF11, KIF13A, KIF13B, KIF18A, KIF21A, KIF26B,
KIF3A, KIF5A, KIFC3, KIRREL2, KIRREL3, KIT, KLF12, KLF2, KLF7, KLF8, KLF9, KLHDC3, KLHDC7A, KLHL15, KLHL21, KLHL32, KLHL34, KLHL5, KMO, KMT5B, KNCN, KPNB1, KRT12, KRT4, KRTAP13-1,
KRTAP5-5, KRTDAP, L1TD1, L3HYPDH, L3MBTL2, LACTB2, LAMA5, LAMB1, LAMC2, LAMC3, LAMP3, LANCL2, LARP7, LASP1, LATS2, LCK, LCOR, LDHAL6B, LEF1, LEFTY1, LEFTY2, LEKR1, LEMD1, LETM2, LETMD1,
LGR4, LHX1, LIMA1, LIMK1, LIN28A, LIPG, LIPH, LIX1, LMBRD2, LMO4, LMX1A, LNPEP, LOC102723903, LONRF2, LPAR4, LPAR6, LPCAT4, LPIN3, LRCH4, LRIG3, LRP10, LRP2, LRP8, LRPAP1, LRRC2,
LRRC34, LRRC40, LRRC41, LRRC42, LRRC59, LRRIQ4, LRRN2, LRRTM3, LTBR, LUC7L3, LURAP1L, LUZP1, LY6E, LY6G6C, LY86, LYG1, LYN, LYRM1, LYRM4, LYRM9, LYSMD3, M1AP, MACIR, MACO1, MACROD2,
MACROH2A2, MAD1L1, MAF, MAFA, MAFB, MAGED2, MAGI1, MAK16, MAML1, MAN1A1, MAN2C1, MANEA, MAP10, MAP2K5, MAP4K3, MAP4K4, MAP7D1, MAPK4, MAPKAP1, MAT2B, MATN3, MAVS, MAX, MB21D2, MBTD1,
MBTPS2, MCAT, MCC, MCF2, MCF2L, MCTP2, MCUR1, MDFIC, MDK, MEA1, MEAF6, MED1, MED11, MEF2C, MEF2D, MEIS1, MEOX2, MEPCE, MESD, METTL15, METTL6, MEX3A, MFSD6, MGAT2, MGAT4C,
MGAT5, MGAT5B, MGST3, MID1IP1, MIDN, MINDY2, MINDY3, MIX23, MKNK1, MLH3, MLLT1, MLLT10, MLLT11, MLLT6, MMP11, MMP14, MMP23B, MNT, MNX1, MOAP1, MOB4, MOCOS, MOG, MORC2, MPHOSPH6,
MPIG6B, MPZL1, MRGPRG, MRGPRX2, MRM2, MRPL36, MRPL45, MRPS30, MRPS9, MRTFA, MS4A10, MSH6, MSLN, MTA3, MTARC2, MTCH2, MTCL3, MTFR1, MTHFD1L, MTHFD2L, MTHFR, MTRF1L, MTSS1, MTUS1, MTUS2,
MTX2, MUC1, MXD4, MYBL1, MYBL2, MYBPH, MYC, MYCBP, MYCL, MYCN, MYEF2, MYF5, MYL6, MYNN, MYO18A, MYO1B, MYO1C, MYO1E, MYOC, MZT1, N4BP2, NAB2, NACC2, NAIF1, NANOG,
NAP1L1, NBR1, NCAM1, NCAPD3, NCAPH, NCBP3, NCOA5, NCOR2, NDC1, NDEL1, NDUFAF3, NDUFB3, NDUFS1, NDUFS6, NDUFS7, NEDD4L, NEFL, NEK2, NEUROD1, NEUROG1, NFE2L1, NFE2L2, NFIA, NFIB, NFKBIA,
NFKBIL1, NFRKB, NFYC, NHSL1, NHSL3, NID2, NIPAL1, NKAIN3, NKAIN4, NKIRAS2, NKX1-2, NKX2-1, NKX2-2, NKX2-8, NLE1, NMT2, NMU, NNT, NODAL, NOL9, NOLC1, NOP56, NOTCH1, NOTUM, NPAS3,
NPEPPS, NPTX2, NPY6RP, NQO2, NR0B1, NR4A2, NR4A3, NR6A1, NRAP, NRARP, NRF1, NRIP1, NRSN1, NRXN2, NSD3, NSF, NSMAF, NSUN2, NSUN3, NT5C2, NT5C3A, NT5E, NTN1, NTNG1, NTRK2,
NUB1, NUCKS1, NUDT1, NUDT3, NUDT5, NUDT7, NUFIP2, NUP153, NUP35, NUTM1, NXPH3, NYAP1, OGT, OLFML2A, OLIG1, OLIG2, OLIG3, OMA1, ONECUT1, ONECUT2, OR2B11, OR2L2, OR51A7, OR52M1, OR8D4,
OSBPL3, OSBPL6, OSR2, OSTF1, OTOP1, OTUD7A, OTUD7B, OTX1, OTX2, OVOL2, P2RX2, P2RY12, PALM2AKAP2, PALS1, PAN2, PANK4, PANX3, PAPSS1, PAQR7, PARD3, PARP1, PARP14, PARP6, PATJ, PATZ1,
PAX2, PAX6, PAX7, PAX9, PBK, PCBP1, PCDH8, PCDHGA9, PCDHGB5, PCDHGC5, PCNX4, PCOLCE2, PCSK1N, PCYT1B, PDE12, PDE1A, PDE8A, PDE8B, PDGFA, PDGFC, PDGFRB, PDHB, PDIK1L, PDLIM1, PDLIM5,
PDPN, PDS5A, PDYN, PEAK1, PECAM1, PEF1, PEG10, PEX14, PEX3, PFN1, PGAP6, PGGHG, PGK1, PGLS, PGM3, PGRMC1, PHACTR1, PHC1, PHF13, PHF23, PHIP, PHLDA1, PHOX2B, PHTF2, PIAS1,
PID1, PIGP, PIH1D2, PIK3C2B, PIM1, PIM2, PIPOX, PIRT, PITPNC1, PITPNM2, PITX2, PKD2, PKIA, PKN2, PKNOX1, PLA2G10, PLA2G2A, PLA2G5, PLCD3, PLCG2, PLD4, PLEKHA1, PLEKHA7, PLEKHG3, PLEKHG5,
PLIN2, PLIN3, PLLP, PLP2, PLPP3, PLPP4, PLSCR1, PLXNA2, PM20D2, PMPCB, POFUT3, POFUT4, POLDIP2, POLK, POLR2A, POLR2E, POLR2M, PORCN, POU2F1, POU2F3, POU3F2, POU5F1, POU6F1, PPA1, PPARGC1B,
PPCS, PPHLN1, PPIG, PPP1R15B, PPP1R16A, PPP1R9A, PPP2R3C, PPP2R5C, PPP2R5E, PPP3CA, PPP3R1, PPP6R3, PPT1, PRDM14, PRDM16, PRDM2, PRDX1, PRELID3A, PREPL, PRIMPOL, PRKAA2, PRKAB2, PRKCA, PRKCQ, PRKN,
PRMT8, PROCA1, PROSER1, PROX1, PROX2, PRR15L, PRRC2A, PRRC2B, PRRG4, PRRX1, PRSS30P, PRSS50, PSD3, PSMA3, PSMB1, PSMC5, PTCH1, PTEN, PTGR2, PTGS1, PTK7, PTMA, PTP4A1, PTPN12, PTPN18,
PTPN3, PTPRD, PTPRF, PTPRK, PTPRN, PTPRS, PTPRT, PTTG1IP, PURA, QKI, QRSL1, R3HCC1L, RAB11FIP4, RAB23, RAB29, RAB2B, RAB34, RAB38, RAB4A, RABGAP1L, RACGAP1, RAD21, RADIL, RAI14, RAI2,
RALGPS2, RAP1B, RAPGEF1, RAPGEF5, RARA, RARG, RARS1, RASAL2, RASGRF2, RASSF1, RAX, RBBP5, RBBP7, RBL1, RBM14, RBM17, RBMX, RBPJ, RCAN1, RCBTB1, RCC2, RCN1, RCOR1, REEP1, REEP3,
REL, RENBP, REST, REV3L, REXO4, RFC5, RFFL, RFX4, RGMA, RGMB, RGP1, RGS12, RGS16, RGS20, RHBDD3, RHD, RHEB, RHOBTB2, RHOF, RHPN2, RIC8B, RIF1, RIGI, RIPK4, RIPPLY1,
RLIM, RMP64, RNASE12, RND3, RNF10, RNF103, RNF135, RNF139, RNF144A, RNF168, RNF182, RNF220, RNF32, ROCK1, ROCK2, ROR1, RPAP1, RPE, RPIA, RPL13, RPL22L1, RPL23A, RPL3, RPL36AL, RPRM,
RPS15A, RPS19, RPS24, RPS26, RPTOR, RSPO1, RSPO4, RTN1, RTN4, RTN4IP1, RTP4, RUNX2, RUSC2, RXFP2, RYBP, SACS, SALL3, SALL4, SAMD12, SAMM50, SAMTOR, SAPCD1, SASH1, SATB1, SATB2,
SAXO6, SBNO2, SCAF4, SCAMP1, SCAMP4, SCARB2, SCD, SCD5, SCGB3A1, SCGN, SCHIP1, SCN1A, SCN3A, SCN9A, SCNN1A, SCUBE3, SCYL1, SDHA, SDHB, SDHD, SDR16C5, SEC16A, SECISBP2, SEL1L2, SEMA3C,
SEMA3D, SEMA3E, SEMA4B, SEMA5B, SEMA6C, SEMA6D, SEPHS1, SERF1A, SERTAD2, SESN1, SESN3, SET, SETD5, SEZ6, SFRP1, SFTPD, SFXN1, SGK1, SGMS1, SGO1, SH3GL1, SH3KBP1, SHF, SHISA2, SHLD2,
SHROOM3, SIGLEC8, SIPA1L1, SIRPA, SIX2, SKA1, SKAP2, SKIDA1, SKIL, SLAIN1, SLC12A6, SLC12A8, SLC15A1, SLC16A2, SLC16A6, SLC17A9, SLC19A3, SLC1A2, SLC1A5, SLC22A7, SLC23A2, SLC25A21, SLC25A25, SLC25A36, SLC25A40,
SLC25A51, SLC25A53, SLC29A1, SLC35A2, SLC35B4, SLC35D3, SLC35E2B, SLC37A1, SLC38A4, SLC39A10, SLC39A14, SLC39A3, SLC3A2, SLC43A1, SLC44A3, SLC44A4, SLC45A4, SLC46A3, SLC4A11, SLC4A1AP, SLC52A3, SLC5A1, SLC5A11, SLC67A2, SLC6A14,
SLC6A15, SLC6A4, SLC6A9, SLC7A3, SLC7A5, SLC7A7, SLC8B1, SLC9A2, SLC9A8, SLC9A9, SLCO2A1, SLCO5A1, SLF2, SMAD7, SMARCA2, SMARCAL1, SMARCD1, SMARCD2, SMARCE1, SMC4, SMC6, SMG7, SMIM12, SMIM15, SMS,
SMTNL2, SNAI1, SNAP25, SNAPC3, SNRK, SNRPN, SNURF, SNX17, SOBP, SOCS2, SOCS3, SOCS7, SOX11, SOX12, SOX2, SOX6, SOX7, SOX9, SP1, SP2, SP3, SP8, SP9, SPACA5, SPAG9,
SPARC, SPATS1, SPC24, SPECC1, SPEN, SPIC, SPIN1, SPIRE1, SPP1, SPRED1, SPRED2, SPRY2, SPRY4, SPTBN1, SRC, SRCIN1, SRD5A1, SRGAP1, SRGAP3, SRI, SRM, SRP14, SRP68, SRRM2, SRRM4,
SRSF1, SRSF10, SRSF11, SSBP3, SSH2, ST7, STAC2, STAG1, STAG2, STAT4, STEAP2, STK17B, STK38L, STK39, STK40, STMN1, STMN2, STX11, STX16, STXBP4, STYXL2, SULF2, SUMO2, SUPT7L, SUSD6,
SWT1, SYNE2, SYNGR1, SYPL2, SYT10, SYT11, SYT14, SYTL1, TAF12, TAF4, TAF8, TAGLN3, TAL1, TAL2, TANK, TAS1R1, TAT, TBC1D1, TBC1D13, TBC1D24, TBC1D9, TBCD, TBL1X, TBL1XR1, TBP,
TBX4, TCAF1, TCAM1P, TCEA1, TCEA3, TCF25, TCF3, TCF4, TCF7, TCIM, TCL1A, TDH, TEAD1, TEC, TECRL, TEFM, TENM4, TENT2, TEX264, TEX9, TFAP2A, TFAP2C, TFCP2L1, TFE3, TFRC,
TGIF1, TGIF2, TGM2, TGM3, THAP2, THBS2, THRA, THRB, THSD1, THUMPD3, TICAM2, TIMD4, TIPARP, TKTL2, TLE4, TLL2, TLN1, TLNRD1, TLX1, TM2D3, TMA16, TMC5, TMEFF1, TMEM100, TMEM106A,
TMEM125, TMEM131, TMEM131L, TMEM140, TMEM164, TMEM198, TMEM229A, TMEM229B, TMEM232, TMEM253, TMEM263, TMEM39A, TMEM39B, TMEM51, TMEM60, TMEM63A, TMEM69, TMEM87B, TMEM98, TMOD3, TMSB10, TNFAIP6, TNFAIP8, TNFRSF19, TNIP1,
TNK2, TNRC18, TNRC6B, TNRC6C, TNS3, TOMM40L, TOR1B, TP53, TP53BP1, TP53INP1, TP53INP2, TP73, TPBG, TPD52, TPK1, TPTE2, TRAF3IP2, TRAF4, TRAPPC3, TRERF1, TRH, TRIB2, TRIB3, TRIL, TRIM24,
TRIM27, TRIM31, TRIM36, TRIM40, TRIM62, TRIM71, TRIM8, TRIT1, TRMT1L, TRPM7, TSC2, TSC22D4, TSHZ2, TSLIG3A, TSLIG3B, TSPAN12, TSPAN13, TSPAN15, TSPAN6, TSPO, TSSK3, TTC17, TTC3, TTC39B, TTC39C,
TTC9, TTF1, TTLL4, TTN, TTYH1, TUBB2B, TVP23B, TWSG1, TXLNG, TXN, TXNDC12, TYR, TYRO3, UBB, UBE2B, UBE2I, UBE2O, UBE3C, UBL3, UBR5, UBR7, UBTF, UCHL1, UCK2, UFM1,
UGT8, UHRF2, UNC119, UNC45B, UNC5B, UPP1, UPRT, UQCC2, UQCRH, URGCP, URM1, USP1, USP13, USP43, USP44, USP48, USP49, UTF1, UTP14C, UTP18, UTRN, VAMP1, VAV3, VCAN, VDAC1,
VEGFC, VEZF1, VGLL1, VIT, VMA12, VOPP1, VPS26B, VPS51, VPS8, WAPL, WDR11, WDR44, WDR82, WEE1, WNT3A, WNT8A, WRAP53, WRAP73, WSB1, WWTR1, XIRP2, XKR9, XPO1, XPO4, XRN2,
YARS2, YBX1, YJU2, YPEL2, YWHAQ, ZBP1, ZBTB1, ZBTB16, ZBTB18, ZBTB25, ZBTB33, ZBTB34, ZBTB37, ZBTB38, ZBTB39, ZBTB40, ZBTB45, ZC3H6, ZC3H7A, ZC3HAV1, ZCCHC13, ZCCHC7, ZCCHC8, ZCCHC9, ZCRB1,
ZCWPW1, ZDHHC14, ZDHHC20, ZDHHC4, ZEB1, ZEB2, ZER1, ZFC3H1, ZFHX3, ZFHX4, ZFP3, ZFP36L1, ZFP42, ZFP57, ZFP62, ZFP64, ZFP69, ZFPL1, ZFR, ZFR2, ZFYVE1, ZIC2, ZIC3, ZIC5, ZMAT3,
ZMIZ1, ZMYND12, ZMYND15, ZMYND8, ZNF182, ZNF205, ZNF219, ZNF263, ZNF280C, ZNF296, ZNF316, ZNF395, ZNF428, ZNF436, ZNF462, ZNF496, ZNF585A, ZNF608, ZNF665, ZNF689, ZNF692, ZNF750, ZNFX1, ZPBP, ZPBP2,
ZSCAN10, ZSCAN2, ZW10, ZWINT, ZYG11B, ZZZ3
